Organism: Mus musculus
Source: miEAA, GO Annotations indirect mature

microRNAs (21):
mmu-miR-144-3p, mmu-miR-17-5p, mmu-miR-26a-5p, mmu-miR-297b-3p, mmu-miR-301b-3p, mmu-miR-30e-5p, mmu-miR-320-3p, mmu-miR-329-3p, mmu-miR-362-3p, mmu-miR-425-5p, mmu-miR-466a-3p, mmu-miR-466d-3p, mmu-miR-466e-3p, mmu-miR-466f-3p, mmu-miR-466i-3p, mmu-miR-466m-3p, mmu-miR-466n-3p, mmu-miR-466o-3p, mmu-miR-467g, mmu-miR-669m-3p, mmu-miR-9-5p

microRNA set: netrin-activated signaling pathway (GO:0038007)
